# blue color blindness

Organism: Homo sapiens
Source: Alliance of Genome Resources disease annotations
Evidence codes: IAGP association of genotype and phenotype

A color blindness that is characterized by a selective deficiency of blue vision, has material basis in autosomal dominant inheritance of a mutation in the OPN1SW gene and is associated with a deficiency or absence of blue-sensitive cone photoreceptor function.

Associated genes (1):
- OPN1SW (opsin 1, short wave sensitive): implicated, IAGP

Identifier: DOID:11661
Synonyms: blue colorblindness; CBT; COLORBLINDNESS, TRITAN; COLORBLINDNESS, TRITANOPIC; OPN1SW-RELATED CONDITION; tritan defect
Parent terms: is a autosomal dominant disease; is a color blindness
